# X-linked lymphoproliferative syndrome 2

Organism: Homo sapiens
Source: Alliance of Genome Resources disease annotations
Evidence codes: IAGP association of genotype and phenotype

A lymphoproliferative syndrome characterized by X-linked inheritance, immune dysregulation after viral infect that may include lymphohystiocytosis, hypogammaglobulinemia and/or splenomegaly and that has material basis in mutation in the XIAP gene on chromosome Xq25.

Associated genes (1):
- XIAP (X-linked inhibitor of apoptosis): implicated, IAGP

Identifier: DOID:0060706
Synonyms: XIAP deficiency; XIAP-RELATED DISORDER; X-LINKED LYMPHOPROLIFERATIVE DISEASE DUE TO XIAP DEFICIENCY; XLP2
Parent terms: is a lymphoproliferative syndrome; is a X-linked recessive disease
